Gastrointestinal carcinoma
Homo sapiens, Human Phenotype Ontology gene annotations

Identifier: HP:0002672
Synonyms: GI carcinoma
Parent terms: is a Malignant gastrointestinal tract tumors
Child terms with annotated genes: Hereditary nonpolyposis colorectal carcinoma (35); Adenocarcinoma of the intestines (43)

Genes with this phenotype in their diseases (3):
- APC (APC regulator of Wnt signaling pathway): Attenuated familial adenomatous polyposis (ORPHA:220460, very rare)
- STK11 (serine/threonine kinase 11): Peutz-Jeghers syndrome (ORPHA:2869, very frequent); Peutz-Jeghers syndrome (OMIM:175200, 4/31)
- WRN (WRN RecQ like helicase): Werner syndrome (ORPHA:902, occasional)

Further genes annotated to more specific terms (73):
NRAS, EPCAM, RPL8, POLE, TGFBR2, RPS26, AAGAB, MAD1L1, SMAD4, TLR2, BRAF, NTHL1, PTPN12, GREM1, COL14A1, BMPR1A, RPS24, RPS27, RPS19, CCND1, RPS10, RPS28, RPL26, PMS2, MLH1,
MST1, SRC, RPS15A, RAD54B, SEMA4D, DLC1, CTNNB1, GPR35, BUB1B, FLCN, RPS20, PTPRJ, BAX, POLD1, MUTYH, PIK3CA, MSH2, AXIN2, AKT1, AURKA, RPL35, ADA2, TCF4, RPS29, PLA2G2A,
HEATR3, RPL5, RPL35A, RPL9, PDGFRL, RPL11, RPL27, RPL31, RPS17, PMS1, RPL15, MCC, MSH6, BUB1, RPS7, FGFR3, EP300, GATA1, TSR2, MLH3, RPL18, TP53, DCC
